# regulation of intracellular mRNA localization (GO:1904580)

Organism: Drosophila melanogaster
Source: FlyEnrichr library GO Biological Process GeneRIF
Set type: genes linked to the term through PubMed papers that mention both

Genes (19):
- 39019
- Adar (Adenosine deaminase acting on RNA)
- BicD (Bicaudal D)
- Chc (Clathrin heavy chain)
- eIF1A (eukaryotic translation initiation factor 1A)
- grk (gurken)
- heph (hephaestus)
- IKKepsilon (I-kappaB kinase epsilon)
- Ire1 (Inositol-requiring enzyme-1)
- Iswi (Imitation SWI)
- jvl (javelin-like)
- nanos (nanos)
- Rbfox1 (RNA-binding Fox protein 1)
- RhoGEF2 (Rho guanine nucleotide exchange factor 2)
- sbr (small bristles)
- slam (slow as molasses)
- spn-B (spindle B)
- spn-F (spn-F)
- wge (winged eye)
